GO term: Malpighian tubule tip cell differentiation
Species: Drosophila melanogaster
Database: Gene Ontology annotations
Description: The process in which a relatively unspecialized cell acquires specialized features of a Malpighian tubule tip cell. A Malpighian tubule tip cell is a mitogenic signaling cell that controls the proliferation of its neighboring cells.
Identifier: GO:0061382
Parent terms: is a cell differentiation; part of Malpighian tubule development
Aspect: biological process
Evidence codes: IEA electronic annotation; IMP mutant phenotype

Genes annotated directly (9):
- ac (achaete): involved in, IMP PMID:7821213
- ase (asense): involved in, IMP PMID:7821213
- da (daughterless): involved in, IMP PMID:7821213
- insc (inscuteable): involved in, IMP PMID:10625542
- l(1)sc (lethal of scute): involved in, IMP PMID:7821213; IEA
- N (Notch): involved in, IMP PMID:10625542
- numb (numb): involved in, IMP PMID:10625542
- sc (scute): involved in, IMP PMID:7821213; IEA
- wg (wingless): involved in, IMP PMID:10625542
